Organism: Homo sapiens
Source: miEAA, miRBase Seed family mature

microRNAs (2):
hsa-miR-11181-3p, hsa-miR-765

microRNA set: GGAGGAG
